Set: TG(16:1(9Z)/20:2n6/22:4(7Z,10Z,13Z,16Z))
Species: Homo sapiens
Database: Harmonizome dataset HMDB Metabolites of Enzymes
Link: http://www.hmdb.ca/metabolites/HMDB48800
Set type: metabolite
Association: protein-metabolite associations by manual literature curation
Measurement: association by literature curation

Genes (34):
APOA1, APOA4, APOA5, APOB, APOC3, APOE, CD36, CEL, CES1, CETP, CPT1A, CPT1B, CPT2, DGAT1, DGAT2, LIPA, LIPC, LIPE, LIPF, LIPG, LPL, MGLL, MOGAT1, MOGAT2, MOGAT3,
MTTP, P4HB, PLB1, PNLIP, PNLIPRP1, PNLIPRP2, PNPLA3, PNPLA4, SLC27A1
